Organism: Homo sapiens
Source: Enrichr library PheWeb 2019
Set type: genes mapped to variants associated with a trait
Resource: http://pheweb.sph.umich.edu/

Genes (21):
FSTL1, RAB12, TNFRSF10A, TRIM66, INPP4B, STK33, HTR2A, QSOX2, LZTS1, MDGA1, PLB1, CLEC2A, GRIA3, PCLO, TCF4, AC016885.1, RP11-723G8.2, GPR63, XRCC5, GRM7, PREX2

Set: Inguinal hernia
